# neuron migration

Organism: Homo sapiens
Source: Gene Ontology annotations
Aspect: biological process
Evidence codes: IBA biological aspect of ancestor; IDA direct assay; IEA electronic annotation; IGI genetic interaction; IMP mutant phenotype; ISS sequence or structural similarity; NAS non-traceable author statement; TAS traceable author statement

The characteristic movement of an immature neuron from germinal zones to specific positions where they will reside as they mature.

Genes annotated directly (24):
- ASTN2 (astrotactin 2): involved in, IEA; IBA
- RELN (reelin): involved in, IEA; ISS; IBA
- CCK (cholecystokinin): involved in, ISS PMID:15152034
- FGFR1 (fibroblast growth factor receptor 1): involved in, TAS PMID:15863030
- USP9X (ubiquitin specific peptidase 9 X-linked): involved in, IMP PMID:24607389
- CEP85L (centrosomal protein 85L): involved in, IMP PMID:32097630
- SH3RF1 (SH3 domain containing ring finger 1): involved in, ISS; IBA
- DCX (doublecortin): involved in, IDA PMID:14741102; IEA
- KIAA0319 (KIAA0319): involved in, IGI PMID:19679544; IBA
- PAFAH1B1 (platelet activating factor acetylhydrolase 1b regulatory subunit 1): involved in, IMP PMID:11163258; IBA; IEA; ISS PMID:10729324
- NRCAM (neuronal cell adhesion molecule): involved in, NAS PMID:11483367
- ASTN1 (astrotactin 1): involved in, IEA; IBA
- LRP12 (LDL receptor related protein 12): acts upstream of or within, IDA PMID:26639854 | involved in, IEA
- NDNF (neuron derived neurotrophic factor): involved in, IDA PMID:20969804
- MAP1B (microtubule associated protein 1B): involved in, TAS PMID:26609151
- GPM6A (glycoprotein M6A): involved in, IDA PMID:19298174
- TUBGCP2 (tubulin gamma complex component 2): involved in, IMP PMID:31630790
- DCDC2 (doublecortin domain containing 2): involved in, NAS PMID:16278297; ISS; IBA; IEA
- DNER (delta/notch like EGF repeat containing): involved in, NAS PMID:11950833
- CELSR1 (cadherin EGF LAG seven-pass G-type receptor 1): acts upstream of or within, ISS
- CDK5 (cyclin dependent kinase 5): involved in, TAS PMID:21473899
- TUBB2B (tubulin beta 2B class IIb): involved in, IMP PMID:19465910; IBA
- DISC1 (DISC1 scaffold protein): involved in, IMP PMID:19502360; IBA; IEA
- NR4A2 (nuclear receptor subfamily 4 group A member 2): involved in, TAS (results in movement of dopaminergic neuron) PMID:16243425

Genes annotated directly: involved in, ISS; IEA (8):
- ELP3 (elongator acetyltransferase complex subunit 3)
- NTRK2 (neurotrophic receptor tyrosine kinase 2)
- RAC1 (Rac family small GTPase 1)
- CDK5R1 (cyclin dependent kinase 5 regulatory subunit 1)
- RAPGEF2 (Rap guanine nucleotide exchange factor 2)
- MDGA1 (MAM domain containing glycosylphosphatidylinositol anchor 1)
- NRP1 (neuropilin 1)
- POMGNT2 (protein O-linked mannose N-acetylglucosaminyltransferase 2 (beta 1,4-))

Genes annotated directly: involved in, ISS (16):
- AUTS2 (activator of transcription and developmental regulator AUTS2)
- MEF2C (myocyte enhancer factor 2C)
- CDKL5 (cyclin dependent kinase like 5)
- PEX13 (peroxisomal biogenesis factor 13)
- MARK2 (microtubule affinity regulating kinase 2)
- SEPTIN4 (septin 4)
- DNAAF4 (dynein axonemal assembly factor 4)
- SEPTIN14 (septin 14)
- PHOX2B (paired like homeobox 2B)
- DDIT4 (DNA damage inducible transcript 4)
- SEMA3A (semaphorin 3A)
- FGF13 (fibroblast growth factor 13)
- BAIAP2 (BAR/IMD domain containing adaptor protein 2)
- SPOCK1 (SPARC (osteonectin), cwcv and kazal like domains proteoglycan 1)
- MARK1 (microtubule affinity regulating kinase 1)
- ADGRL3 (adhesion G protein-coupled receptor L3)

Genes annotated directly: involved in, IEA (9):
- GATA2 (GATA binding protein 2)
- CXCL12 (C-X-C motif chemokine ligand 12)
- TUBA1A (tubulin alpha 1a)
- FAT3 (FAT atypical cadherin 3)
- EOMES (eomesodermin)
- NDE1 (nudE neurodevelopment protein 1)
- HSP90AA1 (heat shock protein 90 alpha family class A member 1)
- COL3A1 (collagen type III alpha 1 chain)
- NRP2 (neuropilin 2)

Genes annotated directly: involved in, IBA (12):
- TUBB2A (tubulin beta 2A class IIa)
- KIAA0319L (KIAA0319 like)
- NEO1 (neogenin 1)
- DAB1 (DAB adaptor protein 1)
- DCC (DCC netrin 1 receptor)
- ABI1 (abl interactor 1)
- ABI2 (abl interactor 2)
- ABI3 (ABI family member 3)
- SDCCAG8 (SHH signaling and ciliogenesis regulator SDCCAG8)
- NAV1 (neuron navigator 1)
- TRIM46 (tripartite motif containing 46)
- ACAP3 (ArfGAP with coiled-coil, ankyrin repeat and PH domains 3)

Further genes annotated to more specific terms (13):
ADAT2 ADAT3 DRD1 DRD2 LHX1 LHX6 MEST PLXNA1 PLXNA3 SEMA3E SOX1 VEGFA ZMIZ1

Identifier: GO:0001764
Synonyms: neuron chemotaxis; neuronal migration
Parent terms: is a cell migration; part of generation of neurons
Child terms with annotated genes: gonadotrophin-releasing hormone neuronal migration to the hypothalamus (6); motor neuron migration (5); radial glia-guided pyramidal neuron migration (5); interneuron migration (4)
